Gene set: SPTA1
Species: Homo sapiens
Database: Harmonizome dataset MSigDB Cancer Gene Co-expression Modules
Description: spectrin, alpha, erythrocytic 1. Spectrin is an actin crosslinking and molecular scaffold protein that links the plasma membrane to the actin cytoskeleton, and functions in the determination of cell shape, arrangement of transmembrane proteins, and organization of organelles. It is a tetramer made up of alpha-beta dimers linked in a head-to-head arrangement. This gene is one member of a family of alpha-spectrin genes. The encoded protein is primarily composed of 22 spectrin repeats which are involved in dimer formation. It forms weaker tetramer interactions than non-erythrocytic alpha spectrin, which may increase the plasma membrane elasticity and deformability of red blood cells. Mutations in this gene result in a variety of hereditary red blood cell disorders, including elliptocytosis type 2, pyropoikilocytosis, and spherocytic hemolytic anemia. [provided by RefSeq, Jul 2008] (NCBI Entrez Gene Database, 6708)
Link: http://www.broadinstitute.org/gsea/msigdb/cards/GNF2_SPTA1
Set type: co-expressed gene
Association: gene-gene associations by co-expression of genes across collections of microarray samples
Measurement: gene expression by microarray or RNA-seq

Genes (81):
ABCB6, ACKR1, ACSL6, AHSP, ALAD, ALAS2, ANK1, BLVRB, BNIP3L, BSG, CA1, CA2, CDC27, CLIC2, CROCCP2, CTSE, DCAF11, EIF1AY, EIF2AK1, EPB42, ERMAP, FBXO7, FBXO9, FECH, FOXO3,
GATA1, GCLC, GLRX5, GYPA, GYPB, GYPC, GYPE, H1-0, H4C3, HBD, HBQ1, HMBS, ISCA1, KAT2B, KEL, KLF1, MAP2K3, MARCHF8, MARK3, MINPP1, MPP1, MXI1, NFE2, NUDT4, OSBP2,
PPOX, RAD23A, RANBP10, RHAG, RHCE, RHD, RNF123, RPIA, SELENBP1, SLC12A3, SLC22A4, SLC30A1, SLC4A1, SLC6A8, SMOX, SNCA, SPTA1, SPTB, TAL1, TFDP1, TFDP2, TMCC2, TRAK2, TRIM10, TRIM58,
TSPAN5, TSPO2, UBE2O, UROD, XK, XPO7
